Organism: Danio rerio
Source: FishEnrichr library GO Biological Process 2018
Set type: genes annotated to a Gene Ontology biological process

Genes (30):
baiap2a, baiap2b, baiap2l1a, baiap2l1b, baiap2l2a, baiap2l2b, cdc42ep1a, cdc42ep1b, cdc42ep2, cdc42ep3, cdc42ep4a, cdc42ep4b, cdc42ep5, nes, pfn1, pfn2a, pfn2b, rac3a, rac3b, rbm24a, rhobtb1, rhobtb2a, rhobtb2b, si:dkey-263f15, synpo2b,
synpo2la, synpo2lb, wdr1, zgc:154093, zgc:158689

Gene set: positive regulation of cytoskeleton organization (GO:0051495)
